Relations of Homo sapiens DISP1 in curated interaction databases, through Pathway Commons

DISP1 interacts with ADAMTSL4 (IntAct) [PMID 31515488]; AGR2 (BioGRID) [PMID 30575818]; C15orf32 (BioGRID) [PMID 33961781]; CST2 (BioGRID) [PMID 33961781]; CST4 (BioGRID) [PMID 33961781]; CUL3 (BioGRID) [PMID 35563538]; EID1 (BioGRID) [PMID 26631746]; FBXW8 (BioGRID) [PMID 31343991]; IL17RC (IntAct/BioGRID) [PMID 28514442]; JCHAIN (BioGRID) [PMID 33961781]; LAPTM5 (IntAct/BioGRID) [PMID 25416956]; RAC3 (BioGRID) [PMID 31871319]; RNF133 (BioGRID) [PMID 33961781]; VIRMA (BioGRID) [PMID 29507755]; WFS1 (IntAct) [PMID 32814053].